Organism: Homo sapiens
Source: Enrichr library Jensen COMPARTMENTS
Set type: proteins located in a subcellular compartment
Resource: http://compartments.jensenlab.org/

Genes (176):
ACTA1, ACVR1, ACVR1B, ACVR2A, ACVR2B, ADAM12, AFP, AKR1C3, AMFR, AMH, AMHR2, ANO6, ANOS1, AR, BMERB1, BMP15, BMP2, BMP6, BMP7, BMPR1B, BMPR2, C12orf75, C1GALT1, CA9, CALB2,
CALD1, CAPNS1, CD34, CD68, CD99, CDK10, CEACAM5, CHGA, CLDN11, CLEC11A, COMMD6, CPA2, CRYM, CSH1, CSH2, CTAG1B, CTNNB1, CYP11A1, CYP17A1, CYP19A1, DAZ1, DAZL, ENG, ENO2, EPCAM,
ESR1, ESR2, FBN3, FGA, FGFR1, FHL2, FIGLA, FLT1, FMR1, FOXL2, FSHB, FSHR, FST, FSTL3, GATA4, GCFC2, GDF1, GDF10, GDF9, GGN, GHR, GNRH1, GNRHR, GPC3, HBA1,
HESX1, HSD17B3, HSD3B1, IGF1, IGFBP1, IGFBP2, IGFBP3, IGFBP4, IGSF1, IL1A, INHA, INHBA, INHBB, INS, INSL3, KISS1, KIT, KITLG, KLK3, KRT18, KRT20, KRT5, KRT7, KRT8, LEP,
LGALS13, LHB, LHCGR, LINC01150, LRP5, MAGEA4, MAGT1, MAMLD1, MCAM, MKRN3, MLANA, MME, MSLN, MSMB, MUC1, MUC6, NCAM1, NLRP5, NR0B1, NR5A1, ONECUT3, P3H2, PAEP, PAPPA, PAPPA2,
PAX2, PAX8, PGF, PGR, POLK, POMC, PRKAR1A, PRL, PRLR, PROK1, PROK2, PROKR2, PRSS21, PZP, RHCG, RIN3, RMRP, ROBO4, RXFP2, SALL4, SAMHD1, SEM1, SHBG, SLC43A2, SMAD2,
SMAD3, SMAD7, SNORD13, SOX9, SRY, STAR, SULT2A1, SYP, TF, TFE3, TG, TGFB2, TGFBR3, TNF, TNFRSF8, TNP1, TP53, TP53INP2, TPD52L1, TRIM67, TRPC6, UCHL1, USP39, VEGFA, VPS26C,
WT1

Set: Inhibin complex
